Organism: Schizosaccharomyces pombe
Source: PomBase single-locus phenotype annotations

Genes whose perturbation gives this phenotype (1):
- mcp6 (horsetail movement protein Hrs1/Mcp6): mcp6delta (deletion, cell growth assay) PMID:16111942

Phenotype: decreased protein localization to meiotic spindle pole body during prophase I
A cell phenotype in which the localization of a protein to the meiotic spindle pole body is decreased during prophase of the first meiotic nuclear division.
Identifier: FYPO:0007502
Synonyms: decreased protein localisation to meiotic spindle pole body during prophase I; decreased protein localization to meiotic SPB during prophase I; decreased protein localization to meiotic spindle pole body during meiotic prophase I; decreased protein localization to meiotic spindle pole body during prophase of first meiotic nuclear division; decreased protein localization to spindle pole body during prophase I; reduced protein localization to meiotic spindle pole body during prophase I
Parent terms: is a decreased protein localization to meiotic spindle pole body during meiosis I
